GO term: ergosterol biosynthetic process
Species: Dictyostelium discoideum
Database: Gene Ontology annotations
Description: The chemical reactions and pathways resulting in the formation of ergosterol, (22E)-ergosta-5,7,22-trien-3-beta-ol, a sterol found in ergot, yeast and moulds.
Identifier: GO:0006696
Synonyms: ergosterol anabolism; ergosterol biosynthesis; ergosterol formation; ergosterol synthesis
Parent terms: is a ergosterol metabolic process; is a sterol biosynthetic process; is a phytosteroid biosynthetic process; is a secondary alcohol biosynthetic process
Aspect: biological process
Evidence codes: IBA biological aspect of ancestor; ISS sequence or structural similarity

Genes annotated directly (3):
- DDB_G0271544 (acetoacetyl-CoA thiolase): acts upstream of or within, ISS
- erg2 (C-8 sterol isomerase): acts upstream of or within, ISS
- erg24 (Delta-sterol reductase): involved in, IBA
